# PMC2919048__F7

Organism: Homo sapiens
Source: Harmonizome dataset PFOCR Pathway Figure Associations 2023
Set type: pathway

Comparative Analysis of Extra-Embryonic Endoderm Cell Lines (Pathway Figure Optical Character Recognition, )

Genes (23):
BMPR2, DAXX, FST, IFNG, LTBP1, NODAL, PITX2, RBX1, ROCK2, SMAD1, SMAD2, SMAD3, SMAD4, SMAD5, SMAD6, SMAD7, SMURF1, SMURF2, SP1, TGFB1, TGFBR1, THBS1, TUB

Study: PMC2919048
Link: https://pfocr.wikipathways.org/figures/PMC2919048__F7.html
